r6 basal plate
Mus musculus (genes given as human orthologs), Harmonizome dataset Allen Brain Atlas Adult Mouse Brain Tissue Gene Expression Profiles

Set type: tissue
Association: gene-tissue associations by differential expression of gene across tissues
Measurement: gene expression by in situ hybridization

High expression (484):
SERPINA11, MTRFR, MYBPHL, ZCWPW1, FAM135A, PCDHGA2, PYCR2, HMMR, TMPRSS7, DNAJC5B, TMEM17, DNAL1, ERVFRD-1, METTL21C, UBQLN3, OR10J5, SMCO1, APLP1, PON3, BCL10, TAS2R41, GTSE1, NT5C, SPRYD4, WDR1,
SORD, RBKS, COA3, CREB3, FAM228B, PNPO, OR4Q3, NCKIPSD, KLF2, ATL1, PCNX3, VSTM4, PGRMC2, TUBA3E, ADAMTS10, NAA60, OTX1, ATP6V1E1, ACTR5, TRAF3, BAP1, ZFHX4, MBTPS2, REL, ACTB,
PHB2, CCDC127, PSMA8, SEPTIN4, ADAMTSL2, BCL2L1, TSHR, ATG5, ATP5PB, HCRTR2, CLPX, SGPP1, SNX27, PCDHGA11, UGCG, CLCN6, CAPZA3, SLC51B, MRPL4, HSPA4L, ALOX5, ZFP3, IP6K3, CTRC, MSTO1,
UMODL1, CFAP299, ISOC1, UCP3, ATP5MJ, DNASE1, MAP1LC3B, EMP2, CUL5, CUL4A, THTPA, HMOX1, ARTN, SAMD15, USP49, PDGFRL, NCOA4, ATP2B3, GORASP2, FASTK, IPO4, SMAP2, PLEKHM1, ENKUR, C9orf85,
GMPS, BEND3, PHB1, ACAD8, SUDS3, EMD, PPOX, KLF7, AICDA, HSPD1, ATP8A2, COA4, BTD, ABHD10, CHST6, SERINC3, NINL, FIG4, WDR18, PLBD2, ESD, EDIL3, ACOT8, GALNTL5, POLG,
RNF13, PGAM1, ATP5MC3, TMEM54, APOB, UTP3, TAS2R7, CRBN, CYTH2, CKAP2L, IGF1, SFRP4, LPIN1, EPRS1, COPS7A, ZSCAN29, ELAPOR2, GPR37, OR2B11, ASB14, FABP5, PPP1R14B, GUCY1A2, GFRAL, EIF4A3,
RFX6, BCAS3, CCR4, PSME3IP1, BABAM1, MOCS2, SYCE2, ARHGDIG, CCDC38, RAB29, SMIM12, MRPL13, SEZ6L2, AMER1, NSDHL, GPHB5, LRP2BP, MINDY1, LRRC27, EPB41L3, FAN1, PILRB, CHPF2, OMG, AGPAT3,
NXPH2, DTD1, FOXA3, MCOLN1, CLASP1, PRODH2, GADD45GIP1, YAE1, ZNF503, EXOG, YARS1, GAS2L1, SGSM3, ENDOD1, MARCHF5, KAT5, HLX, FRS3, FGF19, SLC36A4, EMC9, FBXL7, SNX19, EPS15L1, ADGB,
CA2, ARMCX5, ZNF341, OASL, MYH7, SNX6, LYSMD3, DYNLT3, RRAGC, FOLR2, RHAG, UFC1, RPS28, PLAAT5, PDCD6, ANLN, ANGPTL1, ZFP2, EMILIN3, KISS1, CSTB, GPR45, DPH7, USP54, LRMDA,
RBM44, SMG6, KLHL26, PRPF18, USP40, DCAF8, GREM2, PLET1, ZFX, ZNF641, DYNC1LI2, IRF7, ZDHHC12, DNLZ, FDPS, ALLC, MTREX, FRRS1, ALX1, PI4K2A, GALNT1, OTOP1, PDE6D, AP1G1, RASA2,
PEX16, PPCS, ALG1, COG4, NODAL, SIGLEC8, OTOS, SHD, MOK, NRBP1, TAPT1, ATMIN, MPP4, FGGY, ATXN7L3, SLC12A3, SNRPD3, PKMYT1, DBX2, DAD1, CCDC25, RNF115, CCDC124, NACA, TSTD2,
TIMM22, TJP3, SNRPD2, EIF3J, RNF14, ANAPC2, NDUFB7, PPA1, SRP68, NAA50, DDX1, NME5, FA2H, NHERF2, RPL28, LRP2, TRIM55, NDST2, ELAVL1, MAP1LC3A, SLC22A23, MNAT1, RIC3, SNCG, ERMP1,
TRAF5, TSHZ2, SLC25A12, ADIPOR2, MANEA, ACTC1, RBBP5, SNN, IL4I1, RNF41, ZZEF1, SMPDL3B, TAF7L, DRG2, KCNMB2, KLHL15, ANTKMT, SCNN1G, ACBD3, LMNA, CENPQ, DENND5A, CPTP, ATOSB, ARHGEF1,
MZT2A, THUMPD2, PDCL3, FBXO33, UPK1B, TRAT1, MKKS, APOBR, FBXO17, CHURC1, FAM170B, CDKN2B, UBE3C, NUCB1, TAAR6, SLC38A4, CARMIL2, MED8, GRAMD2B, PRR9, PIP4P2, TMCO1, PLCL1, ADAM23, KIF13B,
PLA2G4A, TSPAN17, RAP2C, RBM4B, SPATS1, SLURP1, PLAC8, CEP162, EIF4E2, LRSAM1, AVL9, POLM, MAB21L2, CNIH1, PCDHB1, HES6, ABCC2, NUDT15, CMTM4, CHP1, ARL5A, SMU1, EHMT1, TFPI, PPP2R2B,
ZCCHC17, SPATC1L, TARM1, GAB1, SLC6A9, ZNF189, APOO, BICD2, ANKRD55, HCN2, PSMC1, MT-ND3, TMEM135, GSTP1, FKBP3, SCTR, SLC16A6, HDAC10, ELF4, OLIG3, EIF2AK1, ABRAXAS2, ANKRD28, TALDO1, PPIP5K2,
CCNH, DAAM1, TPT1, ERAL1, TSSC4, OR13A1, YWHAH, PSMA5, RANBP1, PADI1, CHD6, NACC1, COG5, PSMB2, TRAF7, TMEM248, SPOPL, AOC2, CFAP68, SLCO3A1, CDC25A, TM7SF2, LEMD3, PI4K2B, UBE2N,
UBXN1, MAST4, ZNF208, CMAS, HNMT, AHR, SLC16A12, M6PR, SLC20A1, TOR1AIP1, WWOX, NEDD1, TMEM41B, ISCU, LCN9, CAMSAP3, EIF4EBP3, EGF, OFD1, SLC36A1, BCKDK, CLSTN3, QPRT, ENAH, PPP1R13B,
GPR137, AURKB, PCYT1B, NDUFAF2, RNF222, IRAK3, IFNGR1, FADS3, MYO6, TBX15, CLDN11, SMPDL3A, FBXO44, COQ7, RIMKLA, LCORL, GTPBP8, PCDHGA3, ETNK2, OCM, GLUL, SC5D, IMPG1, DAP3, STK38L,
PIN4, VEPH1, HPS3, MMEL1, TRIM36, ZSWIM7, PLP1, SLC35F2, TTBK1

Low expression (498):
GTSF1, OR1B1, ZP2, SCN3A, ANPEP, S100A8, DKC1, TDRD6, CLDN19, SYT5, FBXL14, CCNB3, C16orf96, RRAGD, RASSF10, STK32B, ARHGEF26, FGFBP1, IGFBP5, PDXP, EXOC3L4, SASH1, DUSP29, SNAI3, DOCK2,
ANKRD45, ZNF777, RFC5, LSM11, KIF11, ZNF606, ETV2, CD68, PRKG1, SYNPR, OR1Q1, RAB17, FHIP1B, PCDHGA9, LINGO3, RFX4, SYT1, SCAI, ANKRD60, TRIM40, SEMA4C, SLC60A1, SMARCAD1, GAL3ST3, DTX4,
ARHGEF39, PIK3R6, ST8SIA2, CD38, IL17B, LONRF3, ARHGAP45, PRKD1, PLA2G2F, RAPGEFL1, CST5, NUP35, SMC4, ATP4B, CSN3, PDLIM4, TMEM179B, XRCC1, PLA2G3, SSTR1, CIDEA, ZC3H12A, RUNX2, MPV17L2, CHN2,
TPM3, SLC39A4, KCNK18, MAP3K5, NCF2, CDH19, PGPEP1, SRD5A2, MPP3, PROS1, RAP1B, RTBDN, CELF2, MOV10, PRSS16, SYT6, MMD, USP30, STX11, LRRC72, INTS14, TMEM213, LRRC66, CHRDL1, CELF3,
INTS13, CLPSL2, NCAN, MBOAT2, TTYH1, ZNF226, LRRC56, TCF4, CRX, KCNJ4, ARL13B, IL17RA, GTF2A1, SACK1A, CCDC17, IL10, ARNT, EOMES, SPEM1, NXPE4, HIPK1, CRYZ, ZNF14, PAX6, KCTD13,
UNC13B, NTN1, PPP1R17, CPB2, MTCL1, NARF, LRRC32, CIB4, POLE, SOX14, PLCXD3, GRIK3, CD200R1L, SORCS2, MTG2, CDC42BPA, PRDM1, SIGLEC10, GLOD4, RNFT1, QRFPR, BAZ1B, HRH3, CCIN, GDPD2,
TES, EGR1, HTRA3, KCNIP3, PLEC, TTC13, LCMT2, C1orf185, MAP3K2, TRANK1, SLC7A11, ZCCHC24, ZC3H12D, PTPN2, IL18R1, MOXD1, CXCR3, DMRTC2, SPATA25, BHLHE23, MATCAP1, FBXL3, PER2, IL17F, PCDHGB4,
RAB33A, ANKK1, POLR2D, EMILIN1, SNAI2, LYPD5, TERB2, GLRA3, GATC, OXT, RASD2, GLIPR1L2, PNPLA1, TMEM164, ARHGDIB, UTP4, C1orf162, ZNF335, MEF2D, H2AZ2, OSBPL11, RCCD1, LY6D, MERTK, USP53,
PIGL, PHC1, CIMIP5, NINJ2, CYP2C9, CAPN10, CPPED1, GPR146, ARHGAP33, LTBP4, PGLS, ACOT2, TASOR, SLC46A1, TMEM196, H2BW2, ZNF467, BICDL2, RFC2, PAQR3, CD44, DDR2, PLXNA2, SLC19A3, NRM,
MYO3A, PLCG1, ZER1, CAMK2A, RAP2B, GNB4, SEMA3F, TEX56P, SYT16, SLC12A9, ALPL, AGER, XRCC4, PTPRB, LAS1L, MAN2C1, TMEM121B, SLC30A2, CD6, PRM3, ABHD13, VSIG4, TBC1D20, AGBL5, LOC646862,
DNAH5, C3orf18, OR52H1, TNFRSF13C, CNNM4, OR14J1, C8G, PRRT4, ARG2, CASP3, ARHGAP29, OR1L8, GAS7, KCNJ9, C1QA, FABP4, SYNGAP1, CENPE, SLC39A8, TNFRSF1A, MRC1, RGL2, ZC3H3, ZP1, PLAT,
RPL21, SLC15A1, PLEKHA2, ZFAND3, SLC13A2, NEUROD6, STXBP5, GZMA, PCDHGB6, SDR16C5, RXFP3, MICOS13, ST8SIA6, TRPA1, SIGLEC1, LARP7, RAB8B, CA12, EFNA2, EFNB1, DISP3, SAXO2, SMARCA1, RAI2, ITM2C,
VSIG2, BMP2K, CD47, PTPRZ1, ABCA8, PTCHD3, CHTF8, LPCAT3, CNPPD1, CCDC181, TXNL4B, IQGAP2, ITPKA, FZD3, EXOC3L2, ARK2C, WASF2, ALPK1, SLC16A11, PDIA2, SHISA7, NMD3, FAM107B, FGR, SDC3,
TRIM38, FAM89A, HTR5A, DPYS, MMP20, PODNL1, TMEM86A, TVP23B, CENPT, UQCC6, TXN2, CBLN1, JPH2, LILRA5, IMP4, PCDHGB3, GDF6, HMG20A, MORN4, SLMAP, ABCA9, PLEK, SCN5A, SOBP, FAM13C,
HMGN1, NECAP2, WDR13, DYRK2, CTPS2, LRIT1, CDC42SE1, CBX4, EP300, NAT14, NR4A3, TRPV4, SOX9, NXPH3, LUZP2, CENPB, WDR83, RXFP2, FAM47A, SRRM4, MALT1, CCDC27, PPP1R3C, EXD2, TGIF2,
MRI1, NNAT, NID2, METTL2A, CDK5R2, SNX18, GID8, PLAGL1, PRKCG, MPIG6B, ECHDC1, RSL24D1, BST1, TAC1, SYNE1, DNAJB5, SRPX, TMOD4, IQGAP3, PAWR, CIC, ZFP41, CHST9, FBXL5, MLPH,
EED, ZMIZ2, COL18A1, ACVR2B, YY1, WIPI1, AP1S2, EPS8L1, CYBA, MAP10, CDC6, LITAF, LOXL4, ZNF292, TP53I11, CPT1B, CHRND, RSPH4A, DRP2, ELP6, IFNA4, C1RL, FBXO48, SERPINA9, DIMT1,
CTXN1, PDZRN4, AP4E1, SIX2, ARFGAP1, PCK2, PCDHB4, EPHX2, LDHA, SIKE1, REV1, SLC17A9, RPS27L, HDGFL3, RHOBTB1, GPR21, TBC1D16, PRSS57, PHC3, CTNNB1, MMRN1, MYO1B, KIF24, PAX3, RPH3AL,
POP4, PCED1B, ETFBKMT, SERTM1, KY, PDK1, OBP2B, ZNF384, FRMPD2, POLD3, CTU1, KCNK10, ZMYND11, CALB1, TMIE, FBXO4, LGALSL, MICAL2, DKK1, TOB1, WHR1, FRAT2, PAX1, LRRD1, TRIL,
ZBTB34, EYA1, NEUROD2, FIGLA, POMGNT1, RNF25, SPON1, KDM3A, SUGP2, CDX1, IL2RA, C19orf81, B3GNT4, ELAPOR1, UNC5C, ANKRD53, GPR149, GPR83, BANP, CNKSR3, IL13RA2, THBS4, C9orf78
